# Developmental delay-blepharophimosis-telecanthus-facial dysmorphism-intellectual disability syndrome

Organism: Homo sapiens
Source: Orphanet rare diseases and associated genes

Associated genes (1):
- TLK2 (tousled like kinase 2): disease-causing germline mutation(s), PMID:29861108 PMID:39538191

Identifier: ORPHA:720321
Parent terms: is a Blepharophimosis-intellectual disability syndrome; is a Multiple congenital anomalies/dysmorphic syndrome-intellectual disability
